Organism: Homo sapiens
Source: miEAA, miRWalk GO mature

microRNAs (86):
hsa-miR-30c-5p, hsa-miR-542-3p, hsa-miR-99a-5p, hsa-miR-215-5p, hsa-miR-181a-5p, hsa-miR-484, hsa-miR-122-5p, hsa-miR-340-5p, hsa-miR-93-5p, hsa-miR-196a-5p, hsa-miR-23b-3p, hsa-miR-1-3p, hsa-miR-192-5p, hsa-miR-423-3p, hsa-miR-25-3p, hsa-miR-1285-3p, hsa-miR-605-5p, hsa-miR-424-5p, hsa-miR-608, hsa-miR-182-5p, hsa-miR-32-5p, hsa-miR-125b-5p, hsa-miR-26b-5p, hsa-miR-148a-3p, hsa-miR-324-5p,
hsa-miR-193b-3p, hsa-miR-612, hsa-miR-149-5p, hsa-miR-26a-5p, hsa-miR-504-5p, hsa-miR-10a-5p, hsa-miR-744-5p, hsa-miR-93-3p, hsa-miR-615-3p, hsa-miR-10b-5p, hsa-miR-29b-3p, hsa-miR-708-5p, hsa-miR-221-3p, hsa-miR-92a-3p, hsa-miR-155-5p, hsa-miR-124-3p, hsa-miR-1301-3p, hsa-miR-130b-3p, hsa-miR-203a-3p, hsa-miR-378a-3p, hsa-miR-148b-3p, hsa-miR-197-3p, hsa-miR-1303, hsa-miR-377-3p, hsa-miR-128-3p,
hsa-miR-98-5p, hsa-miR-335-5p, hsa-miR-15a-5p, hsa-miR-125a-5p, hsa-miR-652-3p, hsa-miR-877-5p, hsa-miR-150-5p, hsa-miR-214-3p, hsa-miR-485-5p, hsa-miR-18a-5p, hsa-miR-409-3p, hsa-miR-186-5p, hsa-miR-183-5p, hsa-miR-99b-5p, hsa-miR-27a-3p, hsa-miR-16-5p, hsa-miR-144-3p, hsa-miR-30a-5p, hsa-miR-454-3p, hsa-miR-29c-3p, hsa-miR-96-5p, hsa-miR-375-3p, hsa-miR-425-5p, hsa-miR-29a-3p, hsa-miR-1226-3p,
hsa-miR-331-3p, hsa-miR-30d-5p, hsa-miR-503-5p, hsa-miR-34a-5p, hsa-miR-320a-3p, hsa-let-7b-5p, hsa-miR-101-3p, hsa-miR-21-5p, hsa-miR-222-3p, hsa-miR-380-5p, hsa-miR-106b-5p

microRNA set: GO0051087 chaperone binding
